Organism: Mus musculus
Source: CellMarker 2.0
Tissue: Brain
Condition: normal

Marker genes (1):
- Iba1 (induction of brown adipocytes 1): experiment (PMID 31996236)

Cell type: Resting microglial cell, Brain
Papers: Disruption of Midkine gene reduces traumatic brain injury through the modulation of neuroinflammation. Journal of neuroinflammation 2020 (PMID 31996236)
